Transcription factor: ZNF782 (zinc finger protein 782)
Species: Homo sapiens
Database: ChEA3 tissue library, all tissues
Content: genes co-expressed with the factor in samples of this tissue

Co-expressed genes (300):
RPS4Y2, RP11-747H12.5, DNAAF2, NT5C2, KDM5D, TKTL2, POLR1B, ZNF792, ZNF345, MARK2P9, ZDHHC4P1, NEUROG3, POLR3DP1, GOLGA8H, GLULP4, TRPV1, FKTN, ATP10D, RP5-854E16.2, OR13A1, MROH9, RP3-477M7.5, UBE3A, ADGRF1, ZNF292,
RALGPS2, EN2, SNRPCP16, TMEM212, CCDC197, SCB-64M4.1, LASP1NB, C12orf42, MS4A1, GPR75-ASB3, TRIM52, SORCS3, RP11-22B10.3, NKTR, RP11-30L15.4, RP11-328C8.2, TRIM38, APLF, TPSP2, ELK4, INVS, PTCHD3P1, CLCC1, LHCGR, IL7,
ZSWIM1, MTERF4, RP11-296P7.4, RP11-69H7.2, DENND5B, RP11-484L7.2, BNC2, CTD-2014N11.1, GPATCH2, IGLC5, AC097374.2, ZNF343, AC069063.2, DCP1B, RP11-109N23.5, RP11-367O10.1, ACBD7, CLN5, BST1, PCDHGA6, ANKK1, AC243945.1, ITPRIP, CCDC110, SIGLEC16,
NCBP1, PLEKHG1, PIAS1, GOLT1B, DDX60L, ATP5MC1P5, CDC14B, CTD-3074O7.11, TASOR2, AKAP9, FAM228B, RP11-76E16.2, CNOT8, UTRN, TBC1D8B, RP11-643G16.4, KPNA5, LENEP, KRTAP26-1, HMGB1P29, FAM231D, H2BC21, OR6L2P, BBIP1, TPD52L3,
MIPOL1, SLC37A1, RP11-570G20.1, SNAPC3, HOXA11, KRT18P20, ATP5F1AP3, C19orf18, ATP9B, CLEC20A, CCDC66, GGCX, BEST1, ACP4, ASIC2, ADCK1, TMEM45A, ZNF814, CPAP, NSD3, KRT19P2, TLR10, SETD2, AJM1, STAG3,
RP11-112N19.1, BEST3, MTND4P30, CENATAC, GOLGA6C, SNX2, MTAP, KRTAP5-10, HERC1, E4F1, ARHGAP11B, SMARCA2, SCAI, RPSAP36, TCEA1P4, RP3-384D21.2, KAT7, SMG1, NTN3, EDEM3, NARS2, FAM27D1, SPATA32, BTBD9, DPY19L1P1,
CYP2AB1P, LEO1, ZNF446, RP11-24M17.5, ATP6V1G1P3, MKKS, CIMAP1A, ZNF518A, RP11-455G16.1, FRY, NRXN1, BLOC1S6, GSTT1, RP11-175P13.3, CTXN2, RP11-170L3.7, CCDC57, MYD88, BRINP1, VPS13C, RP11-54C4.2, ADAMTSL3, AC004980.7, COBLL1, RBM26,
SLC27A1, RP11-1016B18.1, ZNF79, IFFO1, BMAL2, CCDC125, HELZ, ATP8A2, PEX39, TIGD5, TUT4, SPATA31A6, RPAP2, ALMS1, ZC3H10, PAG1, ZNF516, SFT2D2, SMG1P2, ZNF33A, KAZALD1, RSRP1, TIMM21, RAMACL, HELB,
ZNF493, PRDM6, BLTP1, WFIKKN1, CEP68, TPM3P9, VN1R2, UBLCP1, HTN1, KHDRBS3, ABCC12, ATR, MYO9A, NXPH3, BDP1, SNX29P1, MLLT10, EED, HEXIM1, FZR1, TBC1D3JP, ZNF418, RP11-227D13.2, NIPBL, ANKRD44,
FRK, NDUFAF1, HLA-DQB2, RTEL1-TNFRSF6B, KAT2B, CCDC6, WDPCP, GOLGA6A, ARAP2, RPS3AP15, TRIM41, MACF1, CIMAP1B, ACTL11P, KIAA1328, CYB5R4, CCDC38, ATRX, FSIP2, CBFA2T2, CNTNAP3P1, SPDYE16, FCRL1, HEBP2, UBA3,
RCE1, ZSCAN29, VPS37A, IL40, RP11-124L9.2, C1QTNF9, N4BP2, DMPK, TMEM165, CRBN, SLC35E3, CCDC14, SLCO1A2, BCLAF1, PRDX1P1, MAB21L1, RNF224, NUDT4, RP13-395E19.4, REM1, DAP, PTGER1, ATM, REL, IYD,
RP11-152F13.13, CRIP3, WDR97, SUPT3H, RXFP4, LRRC58, COX20, RP11-10O17.1, PSME4, TCF25, LRRC24, SMG1P1, PRIMPOL, CSPG4P11, DNHD1, WDR17, PIK3CA, REV3L, SP100, MYCBP2, RP4-816N1.8, ATP11A, HNRNPCP7, SPPL3, RAPGEF2
